Organism: Canis lupus familiaris
Source: Gene Ontology annotations
Aspect: biological process
Evidence codes: IEA electronic annotation

Genes annotated directly (2):
- NLGN1 (neuroligin 1): involved in, IEA
- NGEF (neuronal guanine nucleotide exchange factor): involved in, IEA

GO term: negative regulation of dendritic spine morphogenesis
Any process that decreases the rate, frequency, or extent of dendritic spine morphogenesis, the process in which the anatomical structures of a dendritic spine are generated and organized. A dendritic spine is a protrusion from a dendrite and a specialized subcellular compartment involved in synaptic transmission.
Identifier: GO:0061002
Parent terms: is a negative regulation of neuron projection development; is a negative regulation of dendritic spine development; is a regulation of dendritic spine morphogenesis
Regulates: negatively regulates dendritic spine morphogenesis
